GO term: Schmidt-Lanterman incisure
Species: Xenopus laevis
Database: Gene Ontology annotations
Description: Regions within compact myelin in which the cytoplasmic faces of the enveloping myelin sheath are not tightly juxtaposed, and include cytoplasm from the cell responsible for making the myelin. Schmidt-Lanterman incisures occur in the compact myelin internode, while lateral loops are analogous structures found in the paranodal region adjacent to the nodes of Ranvier.
Identifier: GO:0043220
Synonyms: Schmidt-Lanterman cleft
Parent terms: is a cellular anatomical structure; part of compact myelin
Aspect: cellular component
Evidence codes: IEA electronic annotation

Genes annotated directly (2):
- ncmap.L (non-compact myelin associated protein L homeolog): located in, IEA
- ncmap.S (non-compact myelin associated protein S homeolog): located in, IEA
